# atrial natriuretic peptide signaling pathway

Organism: Homo sapiens
Source: Rat Genome Database Pathway Ontology annotations
Evidence codes: ISO sequence orthology; TAS traceable author statement

Atrial natriuretic peptide hormone pathway plays important roles in the regulation of body fluid volume and blood pressure.

Genes annotated directly (2):
- CORIN (corin, serine peptidase): ISO PMID:17485366
- NPPA (natriuretic peptide A): TAS PMID:15758553; ISO PMID:12608696; ISO PMID:16010968

Identifier: PW:0000471
Parent terms: is a natriuretic peptide signaling pathway
